Organism: Caenorhabditis elegans
Source: Gene Ontology annotations
Aspect: biological process
Evidence codes: IBA biological aspect of ancestor; IMP mutant phenotype

Genes annotated directly (1):
- rab-1 (RAB family): involved in, IMP (happens during mitotic cell cycle) PMID:38177680

Genes annotated directly: involved in, IBA (9):
C14A4.8 F42G2.5 F54H5.3 F58E6.5 osm-10 vpr-1 Y38F2AR.10 Y66D12A.8 ZC196.2

Further genes annotated to more specific terms (1):
- ret-1 (Reticulon-like protein)

GO term: endoplasmic reticulum membrane organization
A process that is carried out at the cellular level which results in the assembly, arrangement of constituent parts, or disassembly of an endoplasmic reticulum membrane.
Identifier: GO:0090158
Synonyms: endoplasmic reticulum membrane organisation
Parent terms: is a membrane organization; part of endoplasmic reticulum organization
Child terms with annotated genes: endoplasmic reticulum tubular network membrane organization (1)
